MP_ABNORMAL_LUMBAR_DORSAL_ROOT_GANGLION_MORPHOLOGY
Mus musculus, MSigDB 2026.2.Mm, Mammalian Phenotype Ontology

any structural anomaly of the group of nerve cell bodies located on the dorsal spinal roots within the vertebral column at the level of the lumbar vertebrae

Exact source: MP:0006404

Members (15):
- Ntrk2 (neurotrophic tyrosine kinase, receptor, type 2)
- Ntf3 (neurotrophin 3)
- Bdnf (brain derived neurotrophic factor)
- Gal (galanin and GMAP prepropeptide)
- Ndn (necdin, MAGE family member)
- Zfp106 (zinc finger protein 106)
- Gabbr1 (gamma-aminobutyric acid type B receptor subunit 1)
- Dock3 (dedicator of cyto-kinesis 3)
- Ntrk3 (neurotrophic tyrosine kinase, receptor, type 3)
- Ntf5 (neurotrophin 5)
- Ngfr (nerve growth factor receptor (TNFR superfamily, member 16))
- Galr2 (galanin receptor 2)
- Bcl2 (B cell leukemia/lymphoma 2)
- Elp1 (elongator complex protein 1)
- Gdf15 (growth differentiation factor 15)
